# ZIC4 (Zic family zinc finger 4)

Organism: Homo sapiens
Source: ChEA3 tissue library, osteoblast
Content: genes co-expressed with the factor in samples of this tissue

Co-expressed genes (300):
ZIC1, INSYN1, ZNF664, GHR, AUTS2, CYYR1, MBP, KCND3, PRKD3, TIMP2, USP25, PALM, NEO1, CMKLR1, CHRD, RANBP9, DOK6, MN1, OLFML2A, FLRT3, RCBTB2, TGM5, KIF28P, UBTD2, BMS1P3,
PRRX1, SLC5A9, RP11-266L9.6, SCML2P2, CCNI, ECM2, EYA4, IGFBP5, ADSS2, HDAC4, RP11-96C23.11, DESI2, MYLIP, RP11-795F19.5, KAZN, MFAP5, ROCK2, GALNT1, ALCAM, PLEKHG4, OLFML1, RBMS1, MDFIC, SLC12A1, FAM8A1,
COL14A1, HEATR5A, THRB, TMEM50A, ZNF705A, TMOD2, FHL1, LMBRD1, ZC3H12B, PGAP1, ANO2, ZBED3, C11orf87, INSRR, RAB14, TRABD2B, TLL2, GUCY1B1, TEAD1, PAFAH1B1, ARHGAP21, MAN2A1, FGF18, SLC30A1, FSTL1,
CDC50B, PIGK, ADCY2, THEM5, HLF, MYLK4, PABIR1, RP11-266L9.3, NAB1, GAS2, RCAN2, FBXL7, CAMK1D, TENM2, WASL, IGF1, IL18RAP, ZMYND11, SCCPDH, TMOD3, KIAA1217, ARL6IP5, C22orf23, WASF2, PROSER2,
KLF3, RP11-835E18.4, MEGF9, CCN2, LRRC8D, PARVA, PLXNA4, ALDH3A2, PSD2, NOD1, TMEM168, FGF7, STK17A, SYBU, ZNF34, CASTOR1, PEBP4, CNTNAP2, CNTNAP5, FGF9, TCF7L2, ADAMTS3, ZNF300P1, ABHD13, SESTD1,
PLEKHG1, KRAS, EMC2, VPS36, DRD1, ADAMTS2, LATS2, PAX1, PSAT1, ARHGAP23, PTPRG, HMGB3P20, PLPP3, CNR1, CRTC3, OVGP1, RIMKLB, EPHX1, RASSF2, FXYD1, NHSL2, TNXB, PIK3C2B, PPP2R1B, SESN3,
RP11-310H4.6, NEK1, MSX2, IGF1R, ANXA9, LAPTM4A, LATS1, WSCD2, ARHGAP28, MROH8, C21orf140, VN1R83P, SSUH2, TMEM50B, SLC2A12, RP4-816N1.8, OR2C3, ABLIM1, TFAMP1, GAREM1, HS6ST1, SERPINI1, ADD3, TUBBP6, HGSNAT,
CPO, FAT4, RSPO2, SMIM14, AMACR, PAPSS1, S100P, NPR3, TRPA1, SLC23A2, SGMS2, ST6GAL1, EIF4E3, METTL4, RP11-508N22.9, AHCYL2, COMMD2, ST6GALNAC2, FEZ1, KCNA1, SYNDIG1, PLCL1, SLC35G1, PLCE1, GSTA4,
GPR20, RWDD4, RNF13, LDLRAD4, LHCGR, ZDHHC14, PPP3CB, UBXN4, GLIS2, ZNF704, NAP1L3, SLC1A7, HMCN1, MID1, SOX6, CTD-2623N2.3, AFAP1, MLXIPL, MDGA1, ATP5PBP5, SLC30A4, CROT, WASF1, DPP8, JAKMIP3,
ZMAT3, RP1-272E8.1, C6orf89, ACOT12, SLC4A4, PEAK1, KRT16, PLXNA2, ZNF10, KDM1B, SEC22C, TRAM1, FRMD4B, ZNF592, SLC38A2, KIAA0232, CACNA2D3, LURAP1L, FBXO11, SLITRK6, RAB30, RDX, TOR1B, SYPL1, PCDHB15,
APP, PTGER4, COL8A2, HIVEP1, FHAD1, ATG4C, KCNMB2, DIRAS2, ZNF582, IGLV5-52, PIEZO2, DNAH10OS, RBP5, FHDC1, PCDHB13, AKT3, KLHL13, MKX, PRR5L, ZNF204P, ZFHX4, BACE1, RNASEL, SLC9A2, RP11-214K3.5,
NFE2L2, DSTNP1, ARHGAP17, ADAMTS10, ZKSCAN8P1, NPAS3, TGFBR1, AMZ2P1, ECRG4, PITX2, TMEM74, EN1, ZHX1, LAMP5, RP11-438L7.3, KLF4, CA6, ZNF302, MYO5B, GNAL, SIK2, ROBO2, PIWIL4, NPNT, TGFB3
